# SUMO-specific endopeptidase activity

Organism: Schizosaccharomyces pombe
Source: Gene Ontology annotations
Aspect: molecular function
Evidence codes: IBA biological aspect of ancestor; IDA direct assay

Catalysis of the hydrolysis of peptide bonds between an alpha-carboxyl group and an alpha-amino group within the small conjugating protein SUMO.

Genes annotated directly (2):
- ulp1 (SUMO deconjugating enzyme Ulp1): enables, IDA (has input pmt3; part of protein processing) PMID:11884512; IDA (has input pmt3; part of protein processing) PMID:24818994; IDA PMID:24818994
- ulp2 (SUMO deconjugating cysteine peptidase Ulp2): enables, IBA

Identifier: GO:0070139
Parent terms: is a ubiquitin-like protein-specific endopeptidase activity
